Cell type: Epithelial stem cell, Skin
Species: Mus musculus
Database: CellMarker 2.0
Cell Ontology: CL:0000034
Papers: Isolation of epithelial stem cells from dermis by a three-dimensional culture system. Journal of cellular biochemistry 2006 (PMID 16408300)
Tissue: Skin
Condition: normal

Marker genes (3):
- beta-1-integrin: experiment (PMID 16408300)
- S100a6 (S100 calcium binding protein A6 (calcyclin)): experiment (PMID 16408300)
- Trp63 (transformation related protein 63): reported as P63; experiment (PMID 16408300)
